GO term: motor neuron apoptotic process
Species: Xenopus tropicalis
Database: Gene Ontology annotations
Description: Any apoptotic process in a motor neuron, an efferent neuron that passes from the central nervous system or a ganglion toward or to a muscle and conducts an impulse that causes movement.
Identifier: GO:0097049
Synonyms: motoneuron apoptosis
Parent terms: is a neuron apoptotic process
Aspect: biological process
Evidence codes: IBA biological aspect of ancestor

Genes annotated directly (2):
- tnfrsf10b (tumor necrosis factor receptor superfamily member 10b): involved in, IBA
- fas (Fas cell surface death receptor): involved in, IBA
